Phenotype: P cell misalignment at ventral midline
Species: Caenorhabditis elegans
Database: WormBase phenotype annotations
Description: Ventral midline blastomeres (P cells) are misaligned (not properly paired) along the ventral midline of larval animals.
Identifier: WBPhenotype:0002403
Parent terms: is a cell position defective

Genes whose perturbation gives this phenotype (3):
- mab-20 (Semaphorin-2A): (allele) WBPaper00040551
- plx-2 (Plexin-2): (allele) WBPaper00040551
- vab-1 (Ephrin receptor 1): (allele) WBPaper00040551
